GO Biological Process Annotations 2023
Organism: Homo sapiens
Source: Harmonizome
curated annotations of genes with biological processes

ACOT7, LOC344967 (palmitic acid biosynthetic process; The chemical reactions and pathways resulting in the formation of palmitic acid. (Gene Ontology, GO_1900535))
HSD17B3, LHCGR, DNAAF11, SHH, TBX3, WT1 (reproductive system development; The progression of the reproductive system over time from its formation to the mature structure. The reproductive system consists of the organs that function in reproduction. (Gene Ontology, GO_0061458))
GHRL, GHSR, NPY (positive regulation of appetite; Any process that increases appetite. (Gene Ontology, GO_0032100))
KAT2A (peptidyl-lysine glutarylation)
FOXB1, TYRO3 (forebrain cell migration; The orderly movement of a cell from one site to another at least one of which is located in the forebrain. (Gene Ontology, GO_0021885))
EPPK1, PTEN (negative regulation of keratinocyte migration)
IL6, LDLR, NR1D1, TREM2, TTBK1 (regulation of astrocyte activation)
CDK5RAP3, TGFBR3 (definitive erythrocyte differentiation; Erythrocyte differentiation which occurs as part of the process of definitive hemopoiesis. (Gene Ontology, GO_0060318))
GATA6 (sebaceous gland cell differentiation; The process in which a relatively unspecialized epidermal cell acquires the specialized features of a sebaceous gland cell. (Gene Ontology, GO_0001949))
AKT1, CX3CL1, CX3CR1, DDRGK1, PLCG2, TNF (positive regulation of I-kappaB phosphorylation; Any process that activates or increases the frequency, rate or extent of I-kappaB phosphorylation. (Gene Ontology, GO_1903721))
CBS, SDS, SDSL, SHMT1, SHMT2 (L-serine catabolic process; The chemical reactions and pathways resulting in the breakdown of L-serine, the L-enantiomer of serine, i.e. (2S)-2-amino-3-hydroxypropanoic acid. (Gene Ontology, GO_0006565))
WNT3A (negative regulation of heart induction; Any process that stops, prevents or reduces the frequency, rate or extent of heart induction. (Gene Ontology, GO_1901320))
S100A8, S100A9 (neutrophil aggregation; The adhesion of one neutrophil to one or more other neutrophils via adhesion molecules. (Gene Ontology, GO_0070488))
ACMSD, HAAO, KYNU (pyridine-containing compound biosynthetic process; The chemical reactions and pathways resulting in the formation of a pyridine-containing compound, i.e. any compound that contains pyridine or a formal derivative thereof. (Gene Ontology, GO_0072525))
UCK1, UCK2 (UMP salvage; Any process which produces UMP, uridine monophosphate, from derivatives of it (e.g. cytidine, uridine, cytosine) without de novo synthesis. (Gene Ontology, GO_0044206))
SNAPIN (positive regulation of vacuolar transport; Any process that activates or increases the frequency, rate or extent of vacuolar transport. (Gene Ontology, GO_1903337))
AKR1C3, GFI1, NFKB1, PRMT3, SNAI1, SNAI2 (negative regulation of vitamin metabolic process; Any process that stops, prevents, or reduces the frequency, rate or extent of the chemical reactions and pathways involving a vitamin, one of a number of unrelated organic substances that occur in many foods in small amounts and that are necessary in trace amounts for the normal metabolic functioning of the body. (Gene Ontology, GO_0046137))
ACTN3 (transition between fast and slow fiber; The process of conversion of fast-contracting muscle fibers to a slower character. This may involve slowing of contractile rate, slow myosin gene induction, increase in oxidative metabolic properties, altered electrophysiology and altered innervation. This process also regulates skeletal muscle adapatation. (Gene Ontology, GO_0014883))
FAS (motor neuron apoptotic process; Any apoptotic process in a motor neuron, an efferent neuron that passes from the central nervous system or a ganglion toward or to a muscle and conducts an impulse that causes movement. (Gene Ontology, GO_0097049))
GOLPH3, MYO18A (asymmetric Golgi ribbon formation; The asymmetric formation of a continuous ribbon of interconnected Golgi stacks of flat cisternae that contributes to the establishment of epithelial cell polarity. (Gene Ontology, GO_0090164))
DPYD (pyrimidine deoxyribonucleoside catabolic process; The chemical reactions and pathways resulting in the breakdown of any one of a family of organic molecules consisting of a pyrimidine base covalently bonded to a sugar deoxyribose (a deoxyribonucleoside). (Gene Ontology, GO_0046127))
IFNG, IL1B, TNF (positive regulation of calcidiol 1-monooxygenase activity; Any process that increases the rate, frequency or extent of calcidiol 1-monooxygenase activity. Calcidiol 1-monooxygenase activity is the catalysis of the reaction: calcidiol + NADPH + H+ + O2 = calcitriol + NADP+ + H2O. (Gene Ontology, GO_0060559))
SLC6A20 (L-isoleucine import across plasma membrane)
CEP120, DOCK7, HOOK3, MBD1 (interkinetic nuclear migration; The movement of the nucleus of the ventricular zone cell between the apical and the basal zone surfaces. Mitosis occurs when the nucleus is near the apical surface, that is, the lumen of the ventricle. (Gene Ontology, GO_0022027))
MAP4 (microtubule sliding; The movement of one microtubule along another microtubule. (Gene Ontology, GO_0051012))
AZU1 (neutrophil-mediated killing of symbiont cell; The directed killing of a symbiont target cell by a neutrophil. (Gene Ontology, GO_0070943))
NTF4 (sensory organ boundary specification; The process in which boundaries between a sensory organ and the surrounding tissue are established and maintained. (Gene Ontology, GO_0008052))
SLC22A2, SLC22A3, SLC29A4, SLC6A2 (norepinephrine uptake)
LPCAT3, PRAP1 (positive regulation of triglyceride transport)
FZD4, LRP5, NDP (Norrin signaling pathway)
